# Polysyndactyly

Organism: Homo sapiens
Source: DisGeNET, all sources
Class: Congenital Abnormality

Score 0.3 or more (7):
GLI3 HOXD13 JAG2 LRP4 FZD4 NEDD4L CIBAR1

Score 0.1 to 0.3 (1):
CELSR2

Score below 0.1, mostly text-mined (4):
- BMP4 (bone morphogenetic protein 4)
- WDPCP (WD repeat containing planar cell polarity effector)
- SMOC1 (SPARC related modular calcium binding 1)
- LMBR1 (limb development membrane protein 1)

UMLS: C0265553
